Organism: Homo sapiens
Source: TFLink, small- and large-scale evidence

Targets (914):
ABCA13, ABCA6, ABCB9, ABCG1, ACAP1, ACMSD, ACOXL, ACSS2, ACTA2, ACTRT1, ADGRG7, ADSS1, AFAP1L1, AFDN, AGBL2, AHI1, AIM2, AKAP11, AKAP5, AKAP7, AKAP9, AKTIP, ALAS1, ALAS2, ALDH1A2,
ALDH6A1, ALDOA, ALG3, AMPD3, ANAPC16, ANK3, ANKIB1, ANKRD13C, ANKRD13C-DT, ANKRD28, ANO3, ANP32E, ANTXR2, ANXA6, AOC1, AP1M1, AP1S2, AP2B1, AP3M2, AP5B1, APLF, APPL1, AQP3, ARFGEF2, ARGFX,
ARHGAP24, ARHGAP45, ARHGEF12, ARID1B, ARL14EPL, ARL6IP5, ARMC9, ARNT2, ARPP19, ARSB, ARSG, ASPH, ATAD2B, ATF7-NPFF, ATG13, ATG16L1, ATG4A, ATG5, ATG7, ATIC, ATP13A4, ATP23, ATP2C1, ATP6V0D2, ATP6V1B1,
ATP8B4, ATPAF1, ATXN2, ATXN7L1, AZI2, AZIN1, B3GNT4, B4GALT7, BAG1, BAG6, BAZ2B, BBC3, BCAP29, BCL2L1, BCL3, BEST3, BFSP1, BIN1, BLTP1, BLTP2, BRF1, BRWD1, BTC, BTRC, BUD13,
C12orf76, C2orf92, C3orf18, C3orf49, C3orf85, CAB39, CACNA1A, CACNA1C, CACNA2D4, CADM1, CALD1, CAMTA2, CAPN8, CAPRIN2, CAPZA2, CASP6, CATSPERB, CBLB, CBX5, CCDC102B, CCDC107, CCDC25, CCL3, CCL5, CCM2,
CCNT1, CCR5, CCR7, CD160, CD163L1, CD48, CD59, CD69, CD70, CD83, CD86, CD96, CDC14B, CDC37, CDC42BPB, CDC42SE2, CDH26, CDH8, CDHR2, CDK2AP1, CDK5RAP2, CDKAL1, CEBPZOS, CENPF, CENPI,
CENPK, CENPN, CENPO, CEP57, CEP72, CFAP107, CFAP221, CFDP1, CFLAR, CFTR, CHD8, CHI3L2, CHODL, CHRM3, CHSY1, CIBAR1, CIITA, CIP2A, CIROZ, CISH, CLASP1, CLDN12, CLDN4, CLDND1, CLEC16A,
CLEC1B, CLEC2D, CLIC5, CLIP4, CLMP, CLTC, CLU, CMSS1, CNPPD1, CNR1, CNTD1, CNTN1, CNTN3, COG2, COG3, COL4A1, COL4A5, COL6A5, COLGALT2, COMMD2, COMMD6, COX11, CPAMD8, CPD, CPEB4,
CPT2, CRADD, CREB1, CREBZF, CRK, CRYM, CRYZL1, CSF1R, CSF2, CSF2RA, CSK, CSTF2T, CTBS, CTNNA1, CTNNBL1, CTSH, CUL9, CWC27, CXCL10, CXCR1, CYP2R1, CYTH1, CYTIP, DAAM1, DAB2IP,
DCAF8, DDHD1, DDR2, DDX24, DDX50, DEFB128, DEMA1, DENND2D, DEPTOR, DGKD, DGUOK, DHRS4L2, DHX32, DHX33, DHX36, DIAPH3, DKK4, DLD, DMAC2L, DNAH14, DNAH7, DNAH8, DNAJB4, DNAJC18, DOCK10,
DOCK7, DONSON, DPEP1, DPP3, DPP8, DPT, DST, DTNB, DTX4, DUS4L, DZIP3, ECE2, EDRF1, EEF1AKMT4, EEF1AKMT4-ECE2, EFTUD2, EGR2, EIF2A, EIF2S3, EIF4E, ELMOD3, EML2, EMP1, EMP3, ENO3,
ENTPD6, ENTR1, EPB41L2, EPHA4, EPHX4, ERCC5, ERICH3, ESCO2, ESRRG, ETNPPL, ETV1, EXOC4, EXOSC10, EZH1, F13B, FABP9, FAIM, FAM107B, FAM161B, FAM217B, FAS, FBN1, FBRS, FBXO27, FBXO38,
FBXO48, FEZ1, FGD2, FGF14, FHIT, FHOD3, FILIP1, FIRRM, FKBP1A, FLI1, FMO5, FN1, FNIP1, FOCAD, FRS2, FTCD, FUBP3, FXYD5, FYTTD1, GALNT13, GALNT5, GART, GBA1, GC, GCK,
GCNT1, GDE1, GEMIN8, GFPT2, GINS4, GLB1, GLUL, GNAS, GON4L, GOSR2, GPBP1L1, GPHRA, GPNMB, GPR107, GPR15, GPR171, GPR183, GRAMD1A, GRB10, GREB1, GREB1L, GRIN2A, GSAP, GSN, GSTA4,
GSTO2, GSTP1, GSX1, GTF2E2, GULP1, GYG1, H2BC4, H3C1, H4C1, H6PD, HARS2, HDAC9, HDLBP, HECTD1, HECW2, HESX1, HIF1A, HIVEP1, HIVEP3, HLA-A, HLA-DQA1, HMGB1, HNRNPA1, HOMER1, HOOK2,
HOXB3, HPS4, HRH1, HSD17B7, HTR3D, HTR5A, HTT, IFT27, IFT46, IFT88, IGF2BP3, IGHV3-64D, IGLV3-22, IKZF1, IKZF2, IL17F, IL1R2, IL23R, IL2RA, IL6ST, ING3, INSIG1, INTS4, INTS6, INTU,
IPO4, IQCC, IQCF5, IRAK1BP1, ISL2, ITFG2, ITGAL, ITGB4, ITIH5, ITPK1, JCAD, JMY, KBTBD2, KCNC2, KCNE3, KCNMB2, KCNMB3, KCNQ5, KCTD11, KCTD3, KCTD4, KDM2B, KIAA1217, KIF16B, KLC4,
KMT2A, KNG1, KNL1, KPNA4, KSR1, KTI12, LACTB, LARP4, LATS1, LCN10, LGALS12, LILRA1, LILRA2, LIMA1, LIMK1, LIN52, LINC02694, LINGO2, LMNA, LONRF1, LOXL3, LRIG3, LRRC63, LRRCC1, LRRFIP2,
LSM14A, LSM3, LSMEM1, LTBP1, LYRM9, LZIC, LZTFL1, MACF1, MACO1, MAP1S, MAP2K3, MAP3K4, MAP3K6, MAP3K7CL, MAP3K8, MAP4K2, MAPK6, MAPKAPK3, MAPRE2, MARK2, MBD3, MBIP, MBP, MCCC2, MCFD2,
MCM9, MCPH1, MDM2, MECR, MED12L, MEF2C, MEIS1, MEIS2, METTL18, METTL21A, MFSD1, MFSD11, MGME1, MIA2, MICU2, MIGA1, MINDY1, MIPEP, MLYCD, MMP8, MOB3B, MON2, MPO, MPP7, MPPE1,
MPRIP, MRPL1, MRPL3, MRPL46, MSANTD3, MSH2, MSH4, MTHFD1, MTIF2, MTMR14, MUC19, MYEOV, MYH9, MYO16, MYO1B, MYO1D, MYOF, NACC1, NADK, NAP1L4, NBAS, NCAPD2, NCEH1, NDUFA9, NDUFB5,
NDUFS1, NDUFV2, NEDD4, NEIL3, NEK6, NELFB, NELFCD, NEMP2, NFATC2, NFATC3, NFXL1, NGEF, NIBAN2, NINJ2, NIPAL2, NME7, NMI, NMNAT1, NPAS2, NPFF, NR2C1, NR2C2, NRBP1, NRIP1, NRP1,
NRXN3, NSRP1, NT5DC3, NUBPL, NUCB2, NUF2, NUMB, NUP214, NUP37, NUP43, NXPE1, NXT1, ODF2L, OLR1, OPRM1, OR2G6, OR2M7, OR4C16, OR4P4, OR51A2, OR51M1, OR5AR1, ORMDL1, OSBPL6, OTOGL,
OTP, OTUB2, OTUD5, OTUD7B, P2RY1, P4HA1, P4HB, PABPC1, PALLD, PALM2AKAP2, PALS2, PAN3, PARK7, PBX1, PCDHA13, PCID2, PCMT1, PCNX1, PDCD1LG2, PDE4A, PDE6A, PDE6C, PDGFC, PDGFRA, PDGFRL,
PDK2, PDP1, PDPK1, PFDN1, PFN1, PGRMC2, PHACTR3, PHF1, PHF11, PHF12, PHF14, PHF6, PHKB, PHTF1, PIEZO2, PIGL, PIGQ, PIK3C3, PIP4K2B, PKM, PLA2G6, PLA2G7, PLAAT2, PLEKHA5, PLGRKT,
PLPPR4, PLXND1, PMAIP1, PMCH, PNP, POC1B, POLDIP2, POLG2, PON1, PPA2, PPCDC, PPP1R11, PPP2R5C, PPP3CA, PPP6R1, PRDM1, PRDX1, PREB, PREP, PRH1, PRKAG2, PRKCH, PRKD3, PROCR, PROKR1,
PRPF40A, PRPF40B, PRRC2B, PRXL2A, PSEN1, PSMA3, PSMA4, PSMC3IP, PSMD1, PSPC1, PTGER4, PTHLH, PTK2B, PTPA, PTPN2, PTPN22, PTRHD1, PYGB, PYGL, RAB30, RAB7A, RAD51AP1, RAD51B, RANBP3L, RAPGEF6,
RASGEF1C, RASGRP3, RBM28, RBMS1, RCAN1, RCOR3, REL, RETREG2, RETSAT, RFFL, RGS13, RGS6, RHEB, RHOBTB3, RHOC, RHOH, RHOU, RIN1, RNF135, RNF186, RNF43, RNPC3, RNPEP, RP1, RP9,
RPA3, RPL6, RPRD2, RPS12, RRM2, RSPO2, RWDD1, S100A5, SALL2, SAMSN1, SANBR, SAP30, SARNP, SASH1, SATB1, SAXO5, SBNO1, SCAPER, SCARB1, SCYL3, SEC31B, SEPTIN2, SERPINB8, SETD1A, SEZ6L,
SFPQ, SGK1, SH2D1A, SIPA1L1, SIRAL2, SIRT5, SKP2, SLC12A6, SLC12A8, SLC13A4, SLC15A4, SLC16A5, SLC1A2, SLC1A3, SLC22A23, SLC25A12, SLC25A28, SLC25A32, SLC25A46, SLC26A4, SLC30A6, SLC34A2, SLC35A1, SLC35G1, SLC38A2,
SLC39A8, SLC41A2, SLC4A10, SLC4A4, SLC4A8, SLC9A9, SLCO2B1, SMAD4, SMARCA2, SMC2, SMG6, SNRPB, SNX5, SOX2, SOX5, SP100, SP110, SP140, SPESP1, SPG11, SPHKAP, SPOCK3, SQOR, SQSTM1, SRFBP1,
SRSF2, SRSF3, SRSF7, SSPN, SSUH2, STAT1, STAT6, STATH, STK38L, STMN1, STPG1, STRN3, STRN4, STT3A, STX1A, STXBP1, STXBP4, STYK1, SUB1, SULT6B1, SUSD4, SYCP2, SYNE2, SYNJ1, SYT1,
TARS2, TAS2R40, TAS2R7, TBC1D1, TBC1D5, TBL1X, TBL1XR1, TCF7, TCF7L2, TCP11, TECR, TENT4B, TEX48, TFIP11, TG, TGFBR1, THADA, THBS4, THNSL2, THOC1, THUMPD3, TIAL1, TICAM1, TJP1, TJP2,
TLK1, TLK2, TLN2, TM2D1, TM4SF4, TM7SF3, TM9SF4, TMBIM4, TMBIM6, TMEM100, TMEM183A, TMEM212, TMEM229B, TMEM230, TMEM243, TMEM247, TMEM52B, TMEM63B, TMEM91, TMPO, TMX1, TMX3, TMX4, TNC, TNFSF14,
TNIP1, TNIP2, TP53, TP53BP1, TP63, TPM4, TPRG1, TPST2, TRIM59, TRIQK, TRMT1, TRPC1, TRPC4, TTC21B, TTC38, TTN, TWF1, UBAC2, UBE2H, UBE2Q1, UBE2S, UBE2V1, UNKL, USP3, USP34,
USP40, USP45, USP53, USP54, UTS2B, VIT, VMA12, VNN3P, VOPP1, VPS28, VPS35L, VWA5A, VWC2L, WAC, WDR1, WDR74, WFDC11, WRAP53, WWTR1, XPO1, XYLT1, YES1, YOD1, ZC3H4, ZCCHC14,
ZDHHC13, ZDHHC20, ZEB1, ZFP41, ZFP42, ZFR2, ZNF175, ZNF224, ZNF385D, ZNF585B, ZNF687, ZNF771, ZNF846, ZSWIM5

Transcription factor: HBZ (hemoglobin subunit zeta)
